Gene set: negative regulation of nitrogen compound metabolic process
Species: Homo sapiens
Database: Harmonizome dataset GO Biological Process Annotations
Description: Any process that stops, prevents, or reduces the frequency, rate or extent of the chemical reactions and pathways involving nitrogen or nitrogenous compounds. (Gene Ontology, GO_0051172)
Link: http://amigo.geneontology.org/amigo/term/GO:0051172
Set type: biological process
Association: gene-biological process associations from curated gene annotations
Measurement: association by literature curation

Genes (1199):
DNMT3L SNX6 RSF1 IRF8 CNOT2 P2RY13 ADIPOQ GATA6 RECQL5 PPEF2 ZEB2 SRSF12 PDS5A APOBEC3F ZNF281 POU4F2 HES1 BARD1 ZBED6 ZNF85 KDM5C LEFTY1 SMARCC2 SOX3 GABBR1
MAD2L2 PSMC5 DEAF1 RIOX2 PPARD SCRT2 MBD3 WAPL SHOX2 VAX2 KAT6A ZNHIT1 OSR2 IRF7 RREB1 RNF20 S100A11 PRAMEF6 NONO ZBTB33 TERT TTF1 EDNRA UIMC1 MLX
PLRG1 ERN2 E2F7 TRIM22 ZHX1 GPR87 LDB1 THAP7 PTPRK MUC1 DPPA3 BCL3 HYAL2 LPCAT1 PLK3 SMC1A GALR2 PABPC1 SHH TCEAL7 CBX3 FGFR3 TSPO TONSL ZBTB14
SFPQ NR2F6 RAD18 PPM1A TNF DRAP1 TFAP2C LOXL3 RBL1 HOXB3 OVOL2 PTCH1 ZNF540 NSD1 C1QBP SOCS4 SSTR4 MSH2 NKX3-2 FASLG FOXJ1 ZNF366 GFI1 UBE2I NRIP2
CDAN1 MAGED1 NCK1 C1D NEDD4 OSR1 LRRFIP1 INPP5J CD38 SFMBT1 CHEK1 STAT6 ILF3 FOXD1 DDIT4 VHL SOX14 HMX1 HIC2 RAMP3 CELA1 TNRC18 PALM BRD7 ATG7
BRCA1 CTNNB1 PSMD10 SREBF2 FOXE1 ZEB1 NCOR2 TRPS1 USP3 HAT1 DMRT1 SRSF9 EP300 FZD1 TRIM11 ZNF93 DOT1L ETV7 NIF3L1 SFSWAP PAQR3 SUZ12 SUMO1 STAT1 GPD1L
RRP8 PRDM1 NANOG TWIST2 NR2C1 CAV1 RARG MECP2 JUND ATF5 BCL6 CRY1 DNAJB5 CREM ENPP7 H1-5 SPRED2 IL10 TDP2 SMAD3 TFAP2B CALR GZF1 CDX4 NR0B1
GATA2 PA2G4 SIRT7 RITA1 LIMS1 DUSP22 NFATC2 PCGF2 SALL1 ATR FOXN3 SCAI GREM1 GNAI2 SUFU RIOX1 SIM2 PPARG RNF169 RASD1 GATA3 SKOR1 ZNF174 ZFYVE28 ZNF263
BCL6B OTUD7B HR HOXD8 VLDLR KLF12 SAP30 ZNF382 TAGLN3 CTBP2 YBX3 MYPOP DUSP1 TRIM21 UBR2 HSF1 LEP HMGA2 MDFIC SNTA1 CDK5R1 LANCL2 ZNF425 DNMT3A ING4
DRD2 RTF1 MYOCD TAF3 TRAF7 PDX1 NR1D2 CLOCK TRIM14 IRF2 SPEN ZBTB20 ZNF431 ZBTB32 DAB2 KLF5 LRRK1 TAF1B FZD8 COMMD7 IFI27 DLX1 MDFI MTA1 RELA
PHF12 CCND1 ZNF746 IGBP1 NCOA2 PTPN6 E4F1 CDKN2A ZNF268 ZBTB18 PPID EPC1 N4BP2L2 RCOR1 PTGIS MDM2 FOXK1 OTUB1 ZRANB3 RNPS1 DCAF1 CCL5 XRCC6 RPS27A RFC1
YAF2 CREBBP HIVEP1 SIRT2 HOXC8 HOXC6 AKAP6 SF1 SOX9 APOE GLA STRN3 NR1D1 DMTN PTH PRAMEF1 NACC2 PAX3 NR6A1 HDAC1 CGGBP1 NKAP SHQ1 CPEB3 SCX
ZHX2 PARPBP RELB NF2 CBX5 MEF2C KAT8 MLH1 ATP2B4 SIX3 THOC1 RLIM CUX1 GALR3 NOSTRIN MT3 DLL4 MKX PROX1 ZIC2 MAP2K5 STRAP TCF25 IRF1 LHX1
CITED2 FOXO1 SMYD2 FLCN RUNX1T1 FGF9 DDX54 CCDC85B PRMT2 AHR S100A1 RING1 IKZF4 ARHGAP35 NCK2 HUS1 TPR JUN TRIB3 HSBP1 AEBP1 CUX2 BMP2 WWC2 MYB
ZNF703 DDX20 ZNF675 POU3F3 ZBTB42 HTR1E RIPPLY1 BCLAF1 OLIG2 WNT5A NDFIP1 PTBP2 LIMD1 TCEAL1 BAX ZNF12 TIPIN RBMX ARID1A DRD4 NKX6-2 TFCP2L1 MED25 HDAC5 TDG
POU2F1 NPPC KLF11 TERF2IP MSH3 MAF RBBP8 ZBTB7A PRRX1 COPS2 SMAD7 RPS3 HDAC4 SOX2 YY1 HHEX TBX6 ZC3H12A GRM3 PRDM6 HIPK2 KAT5 RARB ASXL2 SOX8
CELF4 NFATC4 PSPC1 LHX9 MDM4 RCOR2 DAB2IP RAD17 DMAP1 PRAMEF22 FST SP3 ZBTB16 PSEN1 CIRSR GNAI3 DAXX CBX2 ERCC1 HTR1B REL MLIP YEATS2 MAP3K10 PRMT6
WTIP FHL2 NSD2 NPAT HDAC9 NFIX NR1H2 SIAH2 MXD4 HES2 SREBF1 LEF1 RFX5 ZNF496 VDR SOCS1 STAG2 IRF2BPL FOXF2 ZMYND15 HDAC3 TGIF1 FBXW7 IFITM3 FNIP1
PPIF BCL11A MAPK7 CC2D1A MEN1 CHCHD3 POT1 DNAJC2 FOXP2 NFIC GALR1 ZFP90 USP47 PRAME KLF15 PTBP3 NKX3-1 SRSF6 TP63 SOX10 TRIM24 GTPBP4 SIN3B SAP130 ZNF8
SRSF2 SH3BP5 CD34 RFX3 SNCA SNAI2 MAEL KDM2B MEIS2 PRKAA1 ZKSCAN3 AXIN1 RNF2 ZBTB1 ANKRD1 PINX1 CCR2 CHEK2 MBD2 NR2E3 BRMS1L SMARCA2 TRAF6 PTPN2 BAHD1
CREBZF TGFB3 WWC3 HEY2 IFNA2 ZNF345 LMCD1 TAF1A PSMC3 MNT CBX1 PAX4 MRE11 TNP1 GPS2 CDC73 PML DACT1 EDNRB UBP1 MSX2 FEZF1 GLIS1 AEBP2 CDA
SUPT5H SATB2 CBLC FOXO3 PDGFB MPHOSPH8 MITF SEMA4D LPIN1 LRP8 TCF7L1 COMT NR1I3 EIF4A2 MECOM GLIS3 TBX3 NPR3 PER3 JARID2 SOX6 LIG3 FOXH1 FLNA MVP
NEIL1 HES5 PEX2 NKX2-5 DEDD ZC3H14 CREB1 AURKB TBX22 ATF7IP TBX18 ZNF253 HOPX XRCC5 PCGF6 HOXA2 ATXN1 NKRF RBM15B PROP1 CEP43 SOX7 ZNF423 ETS2 MAF1
GDF2 PDE2A HCFC1 PER1 ORC2 NR1H3 NAB2 SUDS3 WWP1 HDGFL1 GRM7 HRH3 HMGB1 PKIA SBNO2 CREG1 NODAL BDKRB2 EID2 TAF7 TMBIM6 POU1F1 SOX18 YWHAQ TCF21
SIX1 SIX5 CD300A IBTK RB1 ORMDL2 WWTR1 EID1 HOMEZ PRDX5 HIF1AN PRKCA TFDP2 TRIM13 FBXW11 CENPF PAX9 TLE2 SRC MTA3 AJUBA ZNF350 SLA2 SRSF7 NBAS
TINF2 MLXIPL TFAP2A BARX2 WDTC1 NFIA USP2 NACC1 STAT3 GCLC SPRED1 CASP8AP2 BAK1 LRPPRC FOXC2 SIN3A TBXT PARD3 EREG PIAS4 HEY1 NOTCH2 ZNF254 OPRM1 SCMH1
BTRC ZNF488 GABPA APLP1 DKK3 PATZ1 SOX5 DNMT1 SRSF4 UBC RPS14 HNF1B YBX1 EGLN1 ZC3H8 MID2 SCGB1A1 ID2 KLF10 NEUROD2 GABBR2 ZNF24 BRCA2 ZP3 MZF1
FEZF2 EGR1 ZMYND8 PLK1 ZNF282 RARA TNFRSF4 SIRT4 FOSB PDE4D TRIM31 SPRY2 ACVRL1 MED1 HEYL ZNF256 E2F1 KHDRBS1 CNOT1 ALX1 DLX2 NFXL1 HELLS SMARCA5 ATXN1L
TNFSF4 FOXP4 BACH1 ZNF219 HDAC10 CIPC TCF3 ANKRD33 DNAJC15 RBPJ HES3 TWIST1 ATN1 SMURF2 CHMP1A NOC2L TIMELESS APOBEC3G NOG SMAD2 GLI3 RBM42 EDN1 PIF1 GRM2
BACH2 CIITA PBXIP1 ZNF224 CDYL EN1 BHLHE22 IL4 ATP5IF1 KMT2D GLIS2 TBL1Y GSK3A ZNF274 MAPK15 MAGEA1 FGFR1 UBR5 ARID5A BATF3 NCOR1 HDAC2 PRAMEF16 HDAC6 LMO1
PAWR NIPBL ISL1 APOC1 TAF9B KCTD1 CITED1 BPTF TFAP4 ZHX3 GPER1 PRDM8 ZFP57 ZFP36 ZMYND11 TRIM32 TAF1C ZNF91 RUNX2 UBE2D1 PPP2CA KCNIP3 FOXP3 CCNT1 FOXP1
SUV39H1 RNF168 YLPM1 PURB PFDN5 SETDB2 MSX1 FOXM1 TSC22D4 PURA TSC22D3 SPINK1 ZNF148 MBD1 DHX34 PTK6 FOXD3 ASCL2 SRSF10 FEV SMARCE1 FOXL2 POLQ NPAS1 ID3
TBL1XR1 CTBP1 XCL1 CBFA2T3 SNAI1 NR1H4 TRIM33 EFNA1 BIRC5 BAZ2A SMYD1 KMT5A PAF1 AP2A1 TBPL2 ABCA7 UBE2D3 BASP1 CDK5 CBX7 WNT4 VEGFA DNAJC17 NELFE FNIP2
OVOL1 HMGB2 IFNL1 HELT MESP1 ZFPM1 ZSCAN10 CDC6 BMP7 ERCC4 BAG4 SMAD4 TARDBP ZFHX3 JDP2 FABP4 VPS72 ATCAY MACROH2A2 TERF1 GATAD2A CTCF MYF6 NOTCH1 PIAS1
XPO1 ORMDL1 NKX6-1 HBE1 KDM1A DUSP26 TBL1X ZGPAT CALCA HSPA8 PTBP1 CTNNBIP1 ELK3 GAS6 DACH1 SIRT1 PRKCZ TP53 PPP1R13L SNW1 NFKB1 EOMES ATP8B1 NRG1 TAF1D
GMNN NUDT16 ZNF157 HDAC8 TLE1 SMO RNF40 CLTC HESX1 GFI1B TBX15 HMBOX1 BEND6 NHERF4 HOXD9 CAPN3 GSC PKIG CNKSR3 EZH1 ZNF202 TERF2 SSX1 BHLHE40 KDM4A
FCN3 ANKRD2 TBX2 CDKN1B DMD UHRF1 SFRP1 SETDB1 THRA WT1 CDKN1C ZNF593 GZMA PRKCD PLCB1 RBM15 ID1 BTAF1 SIX4 GRM8 NPY2R HAND1 RPS6KA5 TXNIP ATRX
ZFPM2 TFEC AHRR HCRT SOCS5 PRAMEF2 FOXF1 CLU TCERG1 RNF8 CDX2 SPI1 NELFA MXI1 PPM1F UXT BHLHE41 HRH4 SKOR2 DEPDC1 WWP2 DMBX1 YWHAB ZNF205 ARID4A
NR2E1 CEBPA CRY2 MYC NEUROG3 PAXBP1 DNMT3B DLX4 PHB1 NKX2-1 APEX1 SORL1 WNT10B ELK4 RXRA LOXL2 MEF2A SUV39H2 ARID5B BCL7A ACD GCFC2 MACROH2A1 CCL3 PAX5
MTA2 IFI16 HIRA FOXS1 ATF3 PRDM16 OLFM1 HSF4 DDIT3 HOXA7 ENO1 TSG101 HIC1 TRIM62 DEDD2 MYBBP1A BMAL1 VAX1 IRF3 SET CBX4 CBY1 ERRFI1 MOSPD1 SUPT4H1
BLM ACP5 TRIM37 KANK2 PRDM13 GJA1 NFKB2 LCOR KAT6B OLIG3 TRIP12 SRCIN1 ZBTB4 PRAMEF15 HNRNPA2B1 HCFC2 CHD8 MTERF3 TGFB1 SLIRP HOXB4 TRIM28 SORBS3 PEX14 SP100
PHF14 FERD3L SALL2 TSPYL2 IFNG ESRRA IKZF1 TBX20 HDGF ZNF639 BCDIN3D HMGA1 L3MBTL1 PARP1 TBP NFIL3 JAZF1 HBZ CTR9 TCF7L2 ZNF217 ASCL1 PHB2 KLF4 PID1
MEPCE E2F8 HMG20A HEXIM1 GLI2 WWC1 HNRNPAB THRB CD36 SMC3 ERF FOXA1 SMARCA4 DR1 EED PDCD4 LTB4R2 E2F6 SIRT5 SKI NDUFA13 PRICKLE1 DNAJA3 SAMSN1 CBFA2T2
PPARA CIART TXN CDK9 MTF2 MXD1 DICER1 NEDD4L PRAMEF17 DRD3 SALL4 GATA1 HINFP UBA52 KDM5B NTF3 PER2 CERS1 NRIP1 NRARP SFRP2 ID4 NELFCD YAP1 ASXL1
HDAC7 BMPR2 SOX15 RYBP EZH2 ESR2 EAPP SAMD11 BCOR TLE4 SCRT1 PRMT5 SATB1 UBB RBBP7 ZNF136 PAX6 ZGLP1 TLE5 URI1 CIC ELF3 INPP5K CC2D1B CEBPB
NR2F1 CBX6 CRYM JUNB MSH6 REST RACK1 ETV6 NAB1 ZBTB38 ESX1 ETV3 TSHZ3 NFE2L3 DKK1 MTDH RPS13 EHMT1 TRIM29 TAL1 DAP INSM1 RUNX3 CBX8 RBFOX2
SAP18 POU2F3 SKIL WNT11 POU4F1 HES7 NR0B2 TRIM27 ADRA2A BRMS1 TCP10L FOXA2 SPDEF HAP1 APOBEC3H ATG5 TRIM8 HEXIM2 TP73 AKIRIN2 MXD3 TOB1 BMP4 PRDM5 PPP2R1A
ZNF189 NFX1 EHMT2 U2AF2 DDX5 MSC USP9X PAX2 FOXG1 ARX PPARGC1B RIPPLY3 SOX17 LGR4 NR2F2 SECISBP2 ELANE ZNF536 DFFA SOX11 NSD3 FGFR2 NR1I2 NELFB
